Kinase: MAP3K11 (mitogen-activated protein kinase kinase kinase 11)
Organism: Homo sapiens
Source: KEA3, HIPPIE library
Content: binding partners from HIPPIE

Interacting proteins (44):
MAPK8IP2, SH3RF1, MAP2K4, AKT1, KIFAP3, CHUK, CDC42, TRAF6, MAPK8, CBL, PIN1, MAP3K1, APP, NF2, CLEC4G, MAP2K1, KIF3B, PKM, KIF17, HSPA4, GSK3B, STUB1, GSK3A, EPS8, PIK3R1,
HSP90AB1, COPS5, DLG4, JAK2, RAC1, JAK1, TRAF2, MAPK8IP1, MAPK8IP3, TRIM5, KIF3A, MAP3K12, MAP3K11, IKBKB, ESR2, CDC37, RHOG, MAP2K7, HSP90AA1
